Combined immunodeficiency due to FCHO1 deficiency
Homo sapiens, Orphanet rare diseases and associated genes

A rare combined T and B cell immunodeficiency characterized by early-onset of recurrent severe bacterial, viral, and fungal infections. Many patients present failure to thrive. Occurrence of lymphoma, as well as neurologic features, have been reported in some cases. Laboratory examination shows decreased CD4+ T cells and variable B cell lymphopenia and hypogammaglobulinemia.

Identifier: ORPHA:647804
Parent terms: is a Combined immunodeficiency with normal B cells and normal immunoglubulins; is a Non-severe combined immunodeficiency

Associated genes (1):
- FCHO1 (FCH and mu domain containing endocytic adaptor 1): disease-causing germline mutation(s), PMID:32098969
